CD244 (Homo sapiens): relations recorded in curated interaction databases

CD244 interacts with ARFGEF1 (BioGRID) [PMID 26186194]; ARFGEF2 (IntAct/BioGRID) [PMID 26186194, 28514442]; ARHGEF7 (IntAct/DIP/HPRD) [PMID 16983070]; ATP13A1 (BioGRID) [PMID 33961781]; ATP1A4 (BioGRID) [PMID 33961781]; B2M (IntAct) [PMID 20164429]; CAND2 (IntAct/BioGRID) [PMID 26186194, 28514442, 33961781]; CARD19 (IntAct/BioGRID) [PMID 26186194, 28514442, 33961781]; CD247 (HPRD) [PMID 16049493]; CD48 (IntAct/HPRD) [PMID 11163399, 15153464, 16002700, 18296487]; CHCHD6 (IntAct/BioGRID) [PMID 28514442, 33961781]; CSK (IntAct) [PMID 24642916]; CTPS2 (BioGRID) [PMID 33961781]; ELMO3 (BioGRID) [PMID 33961781]; FYN (IntAct/BioGRID) [PMID 15169881, 23346089]; GPN3 (BioGRID) [PMID 33961781]; GRB2 (IntAct) [PMID 24642916]; HEATR1 (BioGRID) [PMID 26186194, 33961781]; HEATR6 (IntAct/BioGRID) [PMID 26186194, 28514442]; IMMT (IntAct/BioGRID) [PMID 26186194, 28514442, 33961781]; INPP5D (IntAct) [PMID 24642916, 26221972]; INPPL1 (IntAct) [PMID 24642916]; LAT (HPRD) [PMID 12077228]; LTN1 (IntAct/BioGRID) [PMID 26186194, 28514442]; MTOR (IntAct/BioGRID) [PMID 26186194, 28514442, 33961781].
CD244 interacts with MTX2 (IntAct/BioGRID) [PMID 26186194, 28514442, 33961781]; MTX3 (IntAct/BioGRID) [PMID 26186194, 28514442, 33961781]; MYADM (IntAct/BioGRID) [PMID 26186194, 28514442, 33961781]; ODR4 (BioGRID) [PMID 33961781]; PDXDC1 (IntAct/BioGRID) [PMID 26186194, 28514442, 33961781]; PI4KA (BioGRID) [PMID 26186194]; PIK3R1 (BioGRID) [PMID 26186194]; PLCG1 (IntAct) [PMID 24642916]; PLCG2 (IntAct) [PMID 24642916]; POMT1 (IntAct/BioGRID) [PMID 26186194, 28514442, 33961781]; POMT2 (IntAct/BioGRID) [PMID 26186194, 28514442, 33961781]; PTPN11 (IntAct/BioGRID) [PMID 10358138, 24642916]; PTPN6 (IntAct) [PMID 11489943, 24642916]; PTPRC (IntAct) [PMID 23346089]; RAB18 (BioGRID) [PMID 33961781]; RNF213 (IntAct/BioGRID) [PMID 26186194, 28514442, 33961781]; SAMM50 (BioGRID) [PMID 33961781]; SH2D1A (BIND/IntAct/DIP/BioGRID) [PMID 10358138, 11477068, 11489943, 15169881, 15841490, 16920955 and 4 more]; SH2D1B (IntAct/HPRD) [PMID 11689425, 23346089, 24642916]; SH3BP2 (IntAct) [PMID 16177062]; SRC (BioGRID) [PMID 33961781]; ST7 (IntAct/BioGRID) [PMID 26186194, 28514442]; TNFAIP2 (BioGRID) [PMID 33961781]; TRMO (BioGRID) [PMID 33961781]; TSPOAP1 (IntAct/BioGRID) [PMID 26186194, 28514442, 33961781].
CD244 interacts with UBR1 (BioGRID) [PMID 33961781]; UFSP2 (BioGRID) [PMID 26186194, 33961781].